GO term: O-acetyltransferase activity
Species: Xenopus tropicalis
Database: Gene Ontology annotations
Description: Catalysis of the transfer of an acetyl group to an oxygen atom on the acceptor molecule.
Identifier: GO:0016413
Parent terms: is a acetyltransferase activity
Child terms with annotated genes: carnitine O-acetyltransferase activity (2); choline O-acetyltransferase activity (1); glycerone-phosphate O-acyltransferase activity (2); N-acetylneuraminate 9-O-acetyltransferase activity (1); 1-alkylglycerophosphocholine O-acetyltransferase activity (1)
Aspect: molecular function
Evidence codes: IEA electronic annotation

Genes annotated directly (1):
- crat (carnitine O-acetyltransferase b): enables, IEA

Further genes annotated to more specific terms (6):
chat, casd1, gnpat, LOC100494829, crata, lpcat4
